# epithelium development

Organism: Homo sapiens
Source: Harmonizome dataset GO Biological Process Annotations 2025
Set type: biological process
Association: gene-biological process associations from curated gene annotations
Measurement: association by literature curation

The process whose specific outcome is the progression of an epithelium over time, from its formation to the mature structure. An epithelium is a tissue that covers the internal or external surfaces of an anatomical structure. (Gene Ontology, GO_0060429)

Genes (160):
ACADVL, ACD, ACTL8, AHI1, AKR1C1, AKR1C2, ALDH1A2, ALDOC, ANXA4, ANXA7, APELA, BDH2, BMP2, CASP6, CBR1, CCM2, CD34, CDHR2, CDK1, CES1, CLDN19, CLDN3, CNN3, CPT1A, CTSB,
DACT1, DAG1, DHRS9, DLL1, DLX3, DMBT1, DNPH1, DVL1, EHF, ERRFI1, FGF10, FGFR2, FN3K, FOXJ1, FUZ, GATA6, GREB1, GREB1L, GRHL2, GSTA1, GSTA2, GSTK1, HAND1, HES5, HNRNPH3,
IFT122, IHH, INTU, JAK2, KANK2, KDR, KRIT1, KRT10, KRT12, KRT13, KRT14, KRT15, KRT16, KRT17, KRT19, KRT20, KRT23, KRT24, KRT25, KRT26, KRT27, KRT28, KRT3, KRT31, KRT32,
KRT33A, KRT33B, KRT34, KRT35, KRT36, KRT37, KRT38, KRT39, KRT4, KRT40, KRT6A, KRT9, LGALS3, LHX1, LOC100653049, LOXL3, MANSC4, MEOX1, MEOX2, MFSD2A, MTHFD1, NDRG4, NHERF1, NKX2-5, NKX2-6,
OSR1, PAX2, PAX8, PCNA, PDCD10, PGK1, PIH1D1, PKD1, PPARG, PPP2R3A, PRKD2, PROX1, PTCH1, PTER, RCN3, RHCG, RIPK4, SALL1, SHH, SIX1, SMOX, SNAI2, SOX10, SOX17, SOX18,
SOX8, SOX9, SPINK5, SPINT1, STAT1, STIL, SULT1B1, TAGLN, TAGLN2, TBX1, TBX2, TBX5, TCF21, TGFB1, TGFB2, TIMELESS, TNNC1, TOLLIP, TRIM71, TSTD1, UPK1A, UPK1B, UPK2, UPK3A, VCL,
VDAC1, VEGFA, VIL1, WDPCP, WNT2, WNT3, WNT4, WNT7B, WT1, ZNF358

Link: http://amigo.geneontology.org/amigo/term/GO:0060429
